Organism: Rattus norvegicus
Source: Gene Ontology annotations
Aspect: molecular function
Evidence codes: IEA electronic annotation; ISO sequence orthology

Genes annotated directly (4):
- Adra2c (adrenoceptor alpha 2C): enables, ISO
- Adrb1 (adrenoceptor beta 1): enables, ISO
- Aplp1 (amyloid beta precursor like protein 1): enables, IEA; ISO
- Uchl1 (ubiquitin C-terminal hydrolase L1): enables, IEA; ISO

GO term: alpha-2A adrenergic receptor binding
Binding to an alpha-2A adrenergic receptor.
Identifier: GO:0031694
Parent terms: is a adrenergic receptor binding
